Gene list: TG(16:0/22:4(7Z,10Z,13Z,16Z)/20:4(8Z,11Z,14Z,17Z))
Species: Homo sapiens
Database: Harmonizome dataset HMDB Metabolites of Enzymes
Link: http://www.hmdb.ca/metabolites/HMDB44440
Set type: metabolite
Association: protein-metabolite associations by manual literature curation
Measurement: association by literature curation

Genes (34):
APOA1, APOA4, APOA5, APOB, APOC3, APOE, CD36, CEL, CES1, CETP, CPT1A, CPT1B, CPT2, DGAT1, DGAT2, LIPA, LIPC, LIPE, LIPF, LIPG, LPL, MGLL, MOGAT1, MOGAT2, MOGAT3,
MTTP, P4HB, PLB1, PNLIP, PNLIPRP1, PNLIPRP2, PNPLA3, PNPLA4, SLC27A1
